Disease: high grade glioma
Species: Rattus norvegicus
Database: Alliance of Genome Resources disease annotations
Description: A cell type cancer that has material basis in glial cells and is located in brain or located in spine.
Identifier: DOID:3070
Synonyms: glial cell tumor; glial cell tumors; glioma; gliomas; malignant glioma; malignant gliomas
Parent terms: is a cell type cancer; is a spinal disease; is a brain cancer; is a bone cancer
Child terms with annotated genes: brain glioma (27); diffuse midline glioma, H3 K27-altered (5); dysembryoplastic neuroepithelial tumor (1); malignant astrocytoma (180); oligodendroglioma (4); brain stem glioma (1); mixed glioma (1)
Evidence codes: IDA direct assay; IEA electronic annotation; IEP expression pattern; IMP mutant phenotype

Associated genes (140):
- Lgals3 (galectin 3): marker, IEP PMID:23179497
- Ercc5 (ERCC excision repair 5, endonuclease): implicated via orthology, IEA based on ERCC5 (Hsa)
- Pdgfa (platelet derived growth factor subunit A): implicated via orthology, IEA based on PDGFA (Hsa)
- Hmgb1 (high mobility group box 1): implicated, IMP PMID:10830965
- Mki67 (marker of proliferation Ki-67): implicated, IDA PMID:22262719
- Cyp2e1 (cytochrome P450, family 2, subfamily e, polypeptide 1): implicated via orthology, IEA based on CYP2E1 (Hsa)
- Braf (B-Raf proto-oncogene, serine/threonine kinase): implicated via orthology, IEA based on Raf (Dme)
- Hgf (hepatocyte growth factor): marker via orthology, IEA based on HGF (Hsa)
- Chaf1a (chromatin assembly factor 1 subunit A): implicated via orthology, IEA based on CHAF1A (Hsa)
- Insr (insulin receptor): implicated via orthology, IEA based on InR (Dme)
- Pik3r3 (phosphoinositide-3-kinase regulatory subunit 3): marker via orthology, IEA based on PIK3R3 (Hsa)
- Bcan (brevican): marker, IEP PMID:12799382 | marker via orthology, IEA based on BCAN (Hsa) | implicated, IDA PMID:11585735
- Lta (lymphotoxin alpha): implicated via orthology, IEA based on LTA (Hsa)
- Raf1 (Raf-1 proto-oncogene, serine/threonine kinase): implicated via orthology, IEA based on Raf (Dme)
- Tet2 (tet methylcytosine dioxygenase 2): implicated via orthology, IEA based on Tet2 (Mmu)
- Map2k1 (mitogen activated protein kinase kinase 1): implicated via orthology, IEA based on MAP2K1 (Hsa)
- Prkci (protein kinase C, iota): implicated via orthology, IEA based on aPKC (Dme)
- Ctsb (cathepsin B): implicated, IDA PMID:17287256
- Il10 (interleukin 10): implicated via orthology, IEA based on IL10 (Hsa)
- Spp1 (secreted phosphoprotein 1): implicated, IDA PMID:16651633
- Cdk4 (cyclin-dependent kinase 4): marker via orthology, IEA based on CDK4 (Hsa)
- Angpt2 (angiopoietin 2): marker, IEP PMID:18615861
- Barhl1 (BarH-like homeobox 1): marker via orthology, IEA based on BARHL1 (Hsa)
- Dcn (decorin): implicated via orthology, IEA based on DCN (Hsa)
- Fgfr4 (fibroblast growth factor receptor 4): implicated via orthology, IEA based on htl (Dme)
- Sox6 (SRY-box transcription factor 6): implicated via orthology, IEA based on SOX6 (Hsa)
- Pcmt1 (protein-L-isoaspartate (D-aspartate) O-methyltransferase 1): marker, IEP PMID:15857672
- Kdr (kinase insert domain receptor): marker via orthology, IEA based on KDR (Hsa)
- Entpd2 (ectonucleoside triphosphate diphosphohydrolase 2): implicated via orthology, IEA based on ENTPD2 (Hsa)
- Gstm1 (glutathione S-transferase mu 1): implicated via orthology, IEA based on GSTM1 (Hsa)
- Xrcc1 (X-ray repair cross complementing 1): implicated via orthology, IEA based on XRCC1 (Hsa)
- Aspm (assembly factor for spindle microtubules): marker via orthology, IEA based on ASPM (Hsa)
- Ccnd1 (cyclin D1): implicated via orthology, IEA based on CCND1 (Hsa) | marker via orthology, IEA based on CCND1 (Hsa)
- Gstm2 (glutathione S-transferase mu 2): implicated via orthology, IEA based on GSTM1 (Hsa)
- Efemp1 (EGF-like fibulin extracellular matrix protein 1): marker via orthology, IEA based on EFEMP1 (Hsa)
- F2 (coagulation factor II, thrombin): implicated, IMP PMID:15975137
- Erbb2 (erb-b2 receptor tyrosine kinase 2): implicated via orthology, IEA based on ERBB2 (Hsa), Egfr (Dme)
- Nf1 (neurofibromin 1): implicated via orthology, IEA based on NF1 (Hsa)
- Araf (A-Raf proto-oncogene, serine/threonine kinase): marker via orthology, IEA based on ARAF (Hsa) | implicated via orthology, IEA based on Raf (Dme)
- Birc5 (baculoviral IAP repeat-containing 5): marker, IEP PMID:17701349
- Kras (KRAS proto-oncogene, GTPase): implicated via orthology, IEA based on Ras85D (Dme) | marker via orthology, IEA based on KRAS (Hsa)
- Serpine1 (serpin family E member 1): marker via orthology, IEA based on SERPINE1 (Hsa)
- Camkk2 (calcium/calmodulin-dependent protein kinase kinase 2): marker via orthology, IEA based on CAMKK2 (Hsa)
- Pten (phosphatase and tensin homolog): implicated via orthology, IEA based on PTEN (Hsa); IEA based on PTEN (Hsa), Pten (Dme)
- Rnf43 (ring finger protein 43): marker via orthology, IEA based on RNF43 (Hsa)
- Fgfr2 (fibroblast growth factor receptor 2): implicated via orthology, IEA based on htl (Dme)
- Ercc1 (ERCC excision repair 1, endonuclease non-catalytic subunit): implicated via orthology, IEA based on ERCC1 (Hsa)
- Igfbp3 (insulin-like growth factor binding protein 3): marker via orthology, IEA based on IGFBP3 (Hsa)
- Bad (BCL2-associated agonist of cell death): marker, IEP PMID:16944316
- Prkcz (protein kinase C, zeta): implicated via orthology, IEA based on aPKC (Dme)
- Shc3 (SHC adaptor protein 3): implicated via orthology, IEA based on SHC3 (Hsa)
- Sphk1 (sphingosine kinase 1): marker, IEP PMID:17316399
- Dcx (doublecortin): marker via orthology, IEA based on DCX (Hsa)
- Cdkn2b (cyclin-dependent kinase inhibitor 2B): implicated via orthology, IEA based on CDKN2A (Hsa)
- E2f1 (E2F transcription factor 1): marker via orthology, IEA based on E2F1 (Hsa)
- Areg (amphiregulin): implicated, IMP PMID:8621257
- Epo (erythropoietin): implicated via orthology, IEA based on EPO (Hsa)
- Igf2 (insulin-like growth factor 2): marker via orthology, IEA based on IGF2 (Hsa)
- Ndrg4 (NDRG family member 4): marker via orthology, IEA based on NDRG4 (Hsa)
- Pdap1 (PDGFA associated protein 1): marker via orthology, IEA based on PDAP1 (Hsa)
- Tp53 (tumor protein p53): implicated via orthology, IEA based on TP53 (Hsa)
- Cav2 (caveolin 2): marker, IEP PMID:22528460
- Brca2 (BRCA2, DNA repair associated): implicated via orthology, IEA based on BRCA2 (Hsa)
- Chaf1b (chromatin assembly factor 1 subunit B): marker via orthology, IEA based on CHAF1B (Hsa)
- Hras (HRas proto-oncogene, GTPase): implicated via orthology, IEA based on Hras (Mmu), Ras85D (Dme)
- Pole (DNA polymerase epsilon, catalytic subunit): implicated via orthology, IEA based on POL2 (Sce)
- Atg7 (autophagy related 7): implicated, IDA PMID:25542083
- Il2 (interleukin 2): implicated via orthology, IEA based on IL2 (Hsa)
- Tnf (tumor necrosis factor): implicated via orthology, IEA based on TNF (Hsa)
- Nadsyn1 (NAD synthetase 1): implicated via orthology, IEA based on NADSYN1 (Hsa)
- Idh2 (isocitrate dehydrogenase (NADP(+)) 2): implicated via orthology, IEA based on IDP2 (Sce)
- Cdk6 (cyclin-dependent kinase 6): implicated via orthology, IEA based on CDK6 (Hsa) | marker via orthology, IEA based on CDK6 (Hsa)
- Kdm5b (lysine demethylase 5B): implicated via orthology, IEA based on KDM5B (Hsa) | marker via orthology, IEA based on KDM5B (Hsa)
- Plau (plasminogen activator, urokinase): marker via orthology, IEA based on PLAU (Hsa)
- Cxcr3 (C-X-C motif chemokine receptor 3): implicated, IMP PMID:16434036
- Gstp1 (glutathione S-transferase pi 1): implicated via orthology, IEA based on GSTP1 (Hsa)
- Tnc (tenascin C): marker, IEP PMID:16928692
- Slc6a3 (solute carrier family 6 member 3): marker, IEP PMID:14698456
- Akt2 (AKT serine/threonine kinase 2): marker via orthology, IEA based on AKT2 (Hsa) | implicated, IDA PMID:19330838
- Cav1 (caveolin 1): marker, IEP PMID:22528460
- Egf (epidermal growth factor): implicated via orthology, IEA based on EGF (Hsa)
- Fgfr3 (fibroblast growth factor receptor 3): implicated via orthology, IEA based on htl (Dme)
- Erbb3 (erb-b2 receptor tyrosine kinase 3): implicated via orthology, IEA based on Egfr (Dme)
- Tesl1 (testin LIM domain protein like 1): implicated via orthology, IEA based on TES (Hsa)
- Nos3 (nitric oxide synthase 3): marker via orthology, IEA based on NOS3 (Hsa)
- St6gal1 (ST6 beta-galactoside alpha-2,6-sialyltransferase 1): implicated, IDA PMID:11559557
- Csf1 (colony stimulating factor 1): implicated, IMP PMID:15728459
- Cntn2 (contactin 2): marker via orthology, IEA based on CNTN2 (Hsa)
- Insrr (insulin receptor-related receptor): implicated via orthology, IEA based on InR (Dme)
- Dlk1 (delta like non-canonical Notch ligand 1): marker via orthology, IEA based on DLK1 (Hsa)
- Yeats4 (YEATS domain containing 4): marker, IEP PMID:11521196
- Sh3gl1 (SH3 domain containing GRB2 like 1, endophilin A2): implicated, IDA PMID:23050879 | implicated via orthology, IEA based on SH3GL1 (Hsa) | marker via orthology, IEA based on SH3GL1 (Hsa)
- Lig4 (DNA ligase 4): implicated via orthology, IEA based on LIG4 (Hsa)
- Camk2a (calcium/calmodulin-dependent protein kinase II alpha): marker via orthology, IEA based on CAMK2A (Hsa)
- Slc7a5 (solute carrier family 7 member 5): implicated, IMP PMID:16496379
- Ifng (interferon gamma): implicated, IDA PMID:10078962
- Igf1r (insulin-like growth factor 1 receptor): implicated via orthology, IEA based on IGF1R (Hsa), InR (Dme)
- Nras (NRAS proto-oncogene, GTPase): implicated via orthology, IEA based on Ras85D (Dme)
- Abcb1b (ATP-binding cassette, sub-family B member 1B): implicated, IDA PMID:16574265
- Hdac3 (histone deacetylase 3): marker via orthology, IEA based on HDAC3 (Hsa)
- Setdb1 (SET domain bifurcated histone lysine methyltransferase 1): marker via orthology, IEA based on SETDB1 (Hsa)
- Sirt2 (sirtuin 2): implicated, IMP PMID:23522375
- Hspa5 (heat shock protein family A (Hsp70) member 5): marker via orthology, IEA based on HSPA5 (Hsa)
- Prkca (protein kinase C, alpha): implicated via orthology, IEA based on PRKCA (Hsa)
- Met (MET proto-oncogene, receptor tyrosine kinase): marker, IEP PMID:18194445
- Erbb4 (erb-b2 receptor tyrosine kinase 4): implicated via orthology, IEA based on Egfr (Dme)
- Hrasl1 (HRas proto-oncogene, GTPase like 1): implicated via orthology, IEA based on Hras (Mmu), Ras85D (Dme)
- Tesl (testis derived transcript-like): implicated via orthology, IEA based on TES (Hsa)
- Pik3cd (phosphatidylinositol-4,5-bisphosphate 3-kinase, catalytic subunit delta): implicated via orthology, IEA based on Pi3K92E (Dme)
- Brd7 (bromodomain containing 7): marker via orthology, IEA based on BRD7 (Hsa)
- Flt3lg (Fms related receptor tyrosine kinase 3 ligand): implicated via orthology, IEA based on FLT3LG (Hsa)
- Pik3cb (phosphatidylinositol-4,5-bisphosphate 3-kinase, catalytic subunit beta): implicated via orthology, IEA based on Pi3K92E (Dme)
- Mapkbp1 (mitogen activated protein kinase binding protein 1): implicated via orthology, IEA based on Wdr62 (Dme)
- Xrcc3 (X-ray repair cross complementing 3): implicated via orthology, IEA based on XRCC3 (Hsa)
- Atrx (ATRX, chromatin remodeler): implicated via orthology, IEA based on ATRX (Hsa)
- Ddr1 (discoidin domain receptor tyrosine kinase 1): marker via orthology, IEA based on DDR1 (Hsa)
- Ccn1 (cellular communication network factor 1): implicated via orthology, IEA based on CCN1 (Hsa)
- Ercc2 (ERCC excision repair 2, TFIIH core complex helicase subunit): implicated via orthology, IEA based on ERCC2 (Hsa)
- Slc44a1 (solute carrier family 44 member 1): implicated via orthology, IEA based on SLC44A1 (Hsa)
- Mmp2 (matrix metallopeptidase 2): marker, IEP PMID:19292920
- Fgfr1 (Fibroblast growth factor receptor 1): implicated via orthology, IEA based on htl (Dme)
- Epor (erythropoietin receptor): implicated via orthology, IEA based on EPOR (Hsa) | implicated, IMP PMID:21749867
- Bdkrb2 (bradykinin receptor B2): marker, IEP PMID:20080302
- Mtor (mechanistic target of rapamycin kinase): marker via orthology, IEA based on MTOR (Hsa)
- Tes (testin LIM domain protein): implicated via orthology, IEA based on TES (Hsa)
- Wdr11 (WD repeat domain 11): implicated via orthology, IEA based on Y110A7A.9 (Cel)
- E2f3 (E2F transcription factor 3): marker via orthology, IEA based on E2F3 (Hsa)
- Cd80 (Cd80 molecule): implicated, IDA PMID:10078962
- Pdgfb (platelet derived growth factor subunit B): implicated via orthology, IEA based on PDGFB (Hsa) | marker via orthology, IEA based on PDGFB (Hsa)
- Idh1 (isocitrate dehydrogenase (NADP(+)) 1): implicated via orthology, IEA based on IDH1 (Hsa); IEA based on IDP1 (Sce)
- Gstm5 (glutathione S-transferase, mu 5): implicated via orthology, IEA based on GSTM3 (Hsa)
- Wdr62 (WD repeat domain 62): implicated via orthology, IEA based on Wdr62 (Dme)
- Tesl2 (testin LIM domain protein like 2): implicated via orthology, IEA based on TES (Hsa)
- Gja1 (gap junction protein, alpha 1): implicated, IMP PMID:22808518
- Cdkn2a (cyclin-dependent kinase inhibitor 2A): implicated via orthology, IEA based on CDKN2A (Hsa)
- Igf1 (insulin-like growth factor 1): marker via orthology, IEA based on IGF1 (Hsa)
- Il7 (interleukin 7): implicated, IDA PMID:10078962
- Hells (helicase, lymphoid specific): marker via orthology, IEA based on HELLS (Hsa)
- Egfr (epidermal growth factor receptor): implicated, IMP PMID:10616092 | implicated via orthology, IEA based on EGFR (Hsa), Egfr (Dme) | marker via orthology, IEA based on EGFR (Hsa)
- Cdkn1a (cyclin-dependent kinase inhibitor 1A): implicated via orthology, IEA based on CDKN1A (Hsa)

Further genes annotated to more specific terms (155):
Tp73, Adgrl4, Smo, Elp1, Bax, Pgf, Gstt1, Rpl35al6, Rpl35al3, Tubb2b, Gas7, Mgmt, Mir31, Alk, Ptprb, Ptgs1, Rpl35a-ps8, Fubp1, Cpe, Rpl35al5, Mmp9, Pdpn, Kif1b, Fabp7, Map2k2,
L1cam, Ptn, Mycs, Vgll2, Akt1, H3f3a, Camk2g, Pdgfrb, Sncg, Cadm2, Tubb3, Snrpe, Mir21, Pramex1, Fadd, Ptgs2, Cpeb1, Mmp1, Stat5a, Heatr1, Mir182, H3f3c, Snrpepl2, Foxa1, Nkain2,
Usp22, Dmbt1, Fxn, Mir542, Nme1, Ctnnb1, Nedd8, Serpinf1, Mre11, Bcl2, Alkal2, Rpl35a, Nfkbia, Mir139, Kdm4c, Map1lc3a, Kcnc2, Pik3r1, Ncam1, Rpl35a-ps6, Ltk, Bag3, Dok2, Arid1b, Kdm1b,
Llgl1, Mtfp1, Mmp7, Arid1a, Pdgfra, Nsd1, Rpl5, Ptges3, Tubb1, Faslg, Akt3, Lztr1, Rb1, Mdm2, Cbx7, Anxa1, Stat3, Cbx8, Eef2, Scnn1a, Pecam1, Mir155hg, Map2k3, Ddx3x, Rtel1,
Rpl35al7, Cbx6, Mtr, Vgll3, Rpl35al8, Ifnb1, Apc, Usp27x, Usp51, Ptch1, Pramef12, Snrpel1, Lin28b, Actr3, Ntrk1, Ptch2, Tsc2, Enpp1, Becn1, Ddx3y, Ddx3, Sufu, Tubb6, Tubb2a, Arrb2,
Lrrc32, Mmp1b, Fas, Hif1a, Kdm4b, Alkal1, Mycn, Alox5ap, Llgl2, Gpr161, Lbp, Bst2, Gapdh, Casp3, Tubb4a, Tubb5, Adam3, Ezh2, Il16, Serping1, Mapk1, Nodal, Adgrb1, Chi3l1, Ctsh,
Cd55, Tubb4b, H3f3b, Vegfa, Phox2b
